Disease: myoglobinuria
Species: Danio rerio
Database: Alliance of Genome Resources disease annotations
Description: A myopathy that is characterized by an increased urinary excretion of myoglobin.
Identifier: DOID:0080108
Synonyms: myoglobinurias
Parent terms: is a myopathy; is a Rhabdomyolysis
Evidence codes: IEA electronic annotation

Associated genes (6):
- gsr (glutathione-disulfide reductase): marker via orthology, IEA based on Gsr (Rno)
- lpin1a (lipin 1a): implicated via orthology, IEA based on LPIN1 (Hsa)
- lpin1b (lipin 1b): implicated via orthology, IEA based on LPIN1 (Hsa), PAH1 (Sce)
- lpin2 (lipin 2): implicated via orthology, IEA based on PAH1 (Sce)
- pgam2 (phosphoglycerate mutase 2 (muscle)): implicated via orthology, IEA based on PGAM2 (Hsa)
- zgc:123305 (zgc:123305): implicated via orthology, IEA based on PAH1 (Sce)
